# HP_MICROSPHEROPHAKIA

Organism: Homo sapiens
Source: MSigDB 2026.2.Hs, Human Phenotype Ontology

Microspherophakia. Microspherophakia is a rare congenital anomaly characterized by the abnormal spherical shape of the crystalline lens. It is characterized by an increased anteroposterior thickness of the lens associated with reduced equatorial diameter. The primary pathology lies in the development of zonules. The condition is often bilateral and is characterized by small, thick, and spherical lenses. [PMID:35015420]

Members (8):
- ADAMTS10 (ADAM metallopeptidase with thrombospondin type 1 motif 10)
- ADAMTS17 (ADAM metallopeptidase with thrombospondin type 1 motif 17)
- FBN1 (fibrillin 1)
- FOXC1 (forkhead box C1)
- LTBP2 (latent transforming growth factor beta binding protein 2)
- PAX6 (paired box 6)
- RRAGC (Ras related GTP binding C)
- TRIM44 (TRIM family member 44)

Exact source: HP:0030961
